Organism: Homo sapiens
Source: Probes & Drugs

Targets (6):
- ALDH1A1 (aldehyde dehydrogenase 1 family member A1): biochemical pActivity 4.85
- AMPC: biochemical pActivity 4.1
- FTL (ferritin light chain): biochemical pActivity 4.6
- HPGD (15-hydroxyprostaglandin dehydrogenase): biochemical pActivity 5.45
- KMT2A (lysine methyltransferase 2A): biochemical pActivity 4.5
- POLB (DNA polymerase beta): biochemical pActivity 4.85

Compound: PD226302
